# TORC2 complex disassembly

Organism: Danio rerio
Source: Gene Ontology annotations
Aspect: biological process
Evidence codes: IEA electronic annotation

The disaggregation of a TORC2 complex into its constituent components.

Genes annotated directly (2):
- traf2a (Tnf receptor-associated factor 2a): involved in, IEA
- traf2b (Tnf receptor-associated factor 2b): involved in, IEA

Identifier: GO:1905670
Synonyms: rapamycin and nutrient-insensitive TOR complex disassembly; TOR complex 2 disassembly; TORC 2 complex disassembly; TORC2 disassembly
Parent terms: is a protein-containing complex disassembly
